translation release factor activity, codon specific
Arabidopsis thaliana, Gene Ontology annotations

A translation release factor that is specific for one or more particular termination codons; acts at the ribosomal A-site and require polypeptidyl-tRNA at the P-site.

Identifier: GO:0016149
Parent terms: is a translation release factor activity
Aspect: molecular function
Evidence codes: IBA biological aspect of ancestor; IEA electronic annotation

Genes annotated directly (7):
- APG3 (Peptide chain release factor 1): enables, IEA
- AT1G56350 (Peptide chain release factor 2): enables, IEA; IBA
- AT2G47020 (Peptide chain release factor 1): enables, IEA
- ERF1-1 (eukaryotic release factor 1-1): enables, IBA
- ERF1-2 (eukaryotic release factor 1-2): enables, IBA
- ERF1-3 (eukaryotic release factor 1-3): enables, IBA
- HCF109 (high chlorophyll fluorescent 109): enables, IEA; IBA
